Set: histone H3K36 methyltransferase activity
Species: Homo sapiens
Database: Harmonizome dataset GO Molecular Function Annotations 2025
Link: http://amigo.geneontology.org/amigo/term/GO:0046975
Set type: molecular function
Association: gene-molecular function associations from curated gene annotations
Measurement: association by literature curation

Genes (13):
PRDM9 SETMAR SMYD5 ASH1L NSD1 SMYD2 SETD2 SMYD3 NSD2 SETD4 NSD3 SETD3 SETD5
